# NFIX (nuclear factor I X)

Organism: Homo sapiens
Source: ChEA3 tissue library, other lower GI
Content: genes co-expressed with the factor in samples of this tissue

Co-expressed genes (300):
EMILIN1, LTBP3, SKI, MYL9, SPEG, CFL1P4, HTRA3, MTSS2, ADGRA2, FOXO6, CAVIN1, GRIK5, AMH, ZNRF2P1, SDC3, PLPPR3, SMTN, KCNH2, AC005014.5, TEAD3, TNRC18, MSNP1, MEGF8, SNRPGP8, MLLT1,
IGLON5, PITX1, RP11-467N20.7, GNAI2P1, GRIN2D, THRA, LCN9, RP11-481K9.4, SETD1B, COL8A2, ELN, JPH2, RP11-350D17.3, HLA-DRB8, RAB1C, NTN1, NTN3, GLIS2, ADGRL1, CIC, SSXP10, LA16C-3G11.7, NUTM2F, SORCS2, GIPC3,
NCS1, PABPC1P10, C1QL1, DPP3P1, CHCHD3P1, RP11-396C23.3, BCL9L, SRF, RP11-286H14.4, ATP5MC2P1, PRR12, LTBP4, RP11-77P16.1, PHF2P2, H1-10, ARHGEF40, PIK3R2, SAR1AP1, EPB41L1, EEF1A1P15, GNG8, PCDHGB4, FOXF2, TUBB8P6, FZD8,
RAVER1, SCARF2, CLIC1P1, AC009502.1, ZNF865, FLT1P1, RP11-147K6.2, ANKRD63, CBX6, ABL1, RP11-759L5.2, FNDC1, WASF4P, GLI2, RPS7P6, COL16A1, CTA-714B7.4, AEBP1, RP11-166J22.1, COL6A2, RPS15AP9, SLC25A5P8, RPL7P5, RAP1BP1, EFNB1,
TTYH3, BTBD17, KHSRP, AC017079.3, RP11-524L6.2, CTB-60B18.23, ACTN1, PCDHGB6, MN1, MAP7D1, HSPB7, TUBB4BP7, LOXL1, GPR142, ENTR1P2, RHBDF1P1, PDLIM7, KCNMA1, COL4A6, RP11-615I2.3, LIMS2, RP11-451J24.1, ADGRB2, AC114755.4, MFAP4,
NCOR2, BAHCC1, MICALL1, ANGPTL6, SCN4B, ADAMTS7, COL5A1, CD99L2, TNS1, KANK2, DCHS1, HCFC1, GNAO1, RP11-28P17.3, SDC4P, IRF2BPL, HNRNPA3P16, GDF10, NDST1, RP11-355K23B.1, PRR13P4, MRPL2P1, RASD2, RP13-75G22.1, ARSI,
NECTIN1, CTD-2501O3.2, NUCLEOLINP2, RPSAP23, SHC1P1, DYNLL1P3, FXYD6P1, BTF3P9, RP6-29D12.3, PIP5K1C, RP11-241F15.9, BMP4, COL9A3, RPS15AP25, CLIP2, PRRC2A, SFRP2, RPL36AP6, RPLP0P11, RUSC2, COL13A1, DMPK, FEV, PKMP2, TPM2,
FHL1, PFN1P11, C1DP2, ARL2BPP2, RP11-329A14.2, ZNF469, RAI1, AC234582.1, PHF2, CCT4P1, TBX15, SSTR5, RP11-350J20.9, RIN3, RP11-39C10.1, TEF, LAMB2, ASIC1, RP11-92C4.4, RP11-815J4.5, FOXF1, FMOD, IQSEC1, ZFPM1, CTD-2122P11.1,
AC108039.1, RBM15B, RP11-334L9.1, RPL7P3, ASB2, VSTM2L, CNN1, VDAC1P10, TM9SF4, RP11-434H6.2, COL6A1, DAG1, C1orf198, NACC2, LLGL1, ZMIZ1, FZD7, KDM6B, RP11-672L10.5, PDZRN3, IGDCC4, DACT3, PES1P2, IRAG1, WIZ,
CYP4F27P, ZFAND3, AGRN, AOC3, ANGPTL2, ITGB1P1, RP11-429H5.1, MEX3D, RP11-416L21.2, ANXA6, FTH1P5, MEF2D, HNRNPH1P3, CAP1P2, LLPAC-136A2.1, SLC22A17, RP3-406A7.1, NDUFB9P2, PSD, DAB2IP, CASKIN1, BGN, DBN1, FAIM2, MMP23B,
ZNF853, EEF1A1P27, COL2A1, PLXNA1, FBRSL1, MRC2, RPS23P7, SNRPCP8, DVL3, HNRNPA1P18, WIF1, DACT1, EPHB4, FGFR1, CACNA1C, TRIL, TP53I11, NYAP1, PNMA1, NRARP, RP5-836E8.1, DAAM2, ZYX, AP000593.5, RP11-958J22.2,
JCAD, MXRA5, HS6ST1P1, API5P1, NECAP1P1, GPR119, MSRB3, HINT1P2, MEIS3P2, CILP2, RGMA, CACNA1H, RP4-803A2.1, CIZ1, TAGLN, TCF3, GNA12, MRGPRF, IGFBP5, CLEC2L, SLC16A2, PTGFRN, FOXP4, FCF1P4, MEIS3
